Organism: Homo sapiens
Source: Harmonizome dataset NURSA Protein Complexes
Set type: protein complex
Association: protein-protein complex associations by identification of protein in complex recovered using IP-MS
Measurement: protein complex by immuno-precipitation followed by mass spectrometry

Genes (36):
- ACTG2 (actin gamma 2, smooth muscle)
- AP2B1 (adaptor related protein complex 2 subunit beta 1)
- CLTC (clathrin heavy chain)
- DCD (dermcidin)
- DFFA (DNA fragmentation factor subunit alpha)
- DFFB (DNA fragmentation factor subunit beta)
- DLST (dihydrolipoamide S-succinyltransferase)
- DNAH8 (dynein axonemal heavy chain 8)
- EEF1A2 (eukaryotic translation elongation factor 1 alpha 2)
- EEF1G (eukaryotic translation elongation factor 1 gamma)
- FHL3 (four and a half LIM domains 3)
- FLNA (filamin A)
- HNRNPU (heterogeneous nuclear ribonucleoprotein U)
- HSPA1B (heat shock protein family A (Hsp70) member 1B)
- HSPA2 (heat shock protein family A (Hsp70) member 2)
- HSPA5 (heat shock protein family A (Hsp70) member 5)
- HSPA6 (heat shock protein family A (Hsp70) member 6)
- HSPA8 (heat shock protein family A (Hsp70) member 8)
- ITGAE (integrin subunit alpha E)
- LMNA (lamin A/C)
- NUCLEOLIN (nucleolin multifunctional protein)
- PCBP3 (poly(rC) binding protein 3)
- PCMT1 (protein-L-isoaspartate (D-aspartate) O-methyltransferase)
- PKD1 (polycystin 1, transient receptor potential channel interacting)
- PLEKHH3 (pleckstrin homology, MyTH4 and FERM domain containing H3)
- RAB38 (RAB38, member RAS oncogene family)
- RUVBL1 (RuvB like AAA ATPase 1)
- SHPK (sedoheptulokinase)
- TFRC (transferrin receptor)
- TMPO (thymopoietin)
- TOP2A (DNA topoisomerase II alpha)
- TUBA3E (tubulin alpha 3e)
- TUBB (tubulin beta class I)
- TUBB2A (tubulin beta 2A class IIa)
- TUBB4B (tubulin beta 4B class IVb)
- VIM (vimentin)

Set: BL5726 (DFFA)
